Organism: Dictyostelium discoideum
Source: Gene Ontology annotations
Aspect: biological process
Evidence codes: IMP mutant phenotype

Genes annotated directly (1):
- ppk1 (poly P kinase): acts upstream of or within, IMP PMID:15701689

Further genes annotated to more specific terms (3):
- DDB_G0269734 (hypothetical protein)
- DDB_G0277625 (hypothetical protein)
- DDB_G0287759 (hypothetical protein)

GO term: polyphosphate metabolic process
The chemical reactions and pathways involving a polyphosphate, the anion or salt of polyphosphoric acid.
Identifier: GO:0006797
Synonyms: polyphosphate metabolism
Parent terms: is a phosphorus metabolic process; is a oxoacid metabolic process
Child terms with annotated genes: polyphosphate biosynthetic process (4)
